Organism: Candida albicans SC5314
Source: Gene Ontology annotations
Aspect: cellular component
Evidence codes: IBA biological aspect of ancestor; IDA direct assay; IEA electronic annotation

Genes annotated directly (3):
- CAALFM_C600890WA (uncharacterized protein): located in, IEA | is active in, IBA
- ICE2: located in, IDA PMID:38276033
- CAALFM_C107440WA (uncharacterized protein): is active in, IBA

GO term: endoplasmic reticulum-plasma membrane contact site
A contact site between the endoplasmic reticulum membrane and the plasma membrane, structured by bridging complexes.
Identifier: GO:0140268
Synonyms: endoplasmic reticulum-plasma membrane contact junction; EPCS; ER-plasma membrane contact site; ER-PM contact site
Parent terms: is a organelle membrane contact site
